BATF (basic leucine zipper ATF-like transcription factor)
Homo sapiens, ChEA3, GTEx co-expression library

Content: the 300 genes whose expression follows the factor's most closely across GTEx samples

Co-expressed genes (300):
LAT2 MOB3A RAC2 BTK PTPN6 SASH3 GPR132 NCF1C SNX20 FERMT3 LINC00528 TASL PIK3CD CD53 CORO1A ARID3A PSMB9 NCF1 NMI LY86 RINL SNX11 LYN DOCK2 SP110
PLCG2 PTPN22 VAV1 ARHGAP30 CD48 MYO1G NRROS SCIMP APOBEC3G NCF1B LAPTM5 IRF5 IL2RG ACAP1 GPR65 TLR6 PLEK ARPC1B LMNB1 RGS19 GNGT2 SLAMF6 GPSM3 ST8SIA4 GRB2
STK4 SIT1 CD86 GRK6 IGFLR1 MSL3 SOWAHD IFNAR2 GRAP DOK3 ARHGDIB P2RY8 PIK3CD-AS1 APBB1IP RNASET2 MIR3667HG ARL11 MX2 TRIM21 CYBC1 LIMD2 CSK WAS NCKAP1L PDE6G
GMFG MEF2B RHOG RHOH RILPL2 DOK1 LINC00877 LPXN CXorf38 CEACAM21 CARD8-AS1 LCP1 TSPOAP1-AS1 ICAM3 IL27RA PIK3CG GMIP GIMAP2 TIPE2 IRAG2 COTL1 CD37 AIM2 PIK3AP1 PFKFB4
JAK3 SAMSN1 S1PR4 CGAS ST3GAL2 LINC00426 PSMB10 NCF4 CCR7 CYBA NFKBIE TRAF3IP3 RPS6KA1 SYK POU2F2 PIK3R5 IRF2 CD300A ARPC4 CD52 APOBEC3D SCLT1 MFNG PSTPIP1 TLR9
MYD88 LINC01841 MICB RAB8A HCK C19orf38 BACC1 APOBEC3H LINC01215 ADAM8 BCL2A1 SHKBP1 ITGB2-AS1 IL21R SPI1 LSP1 CRLF3 ZC3H12D TLR1 SPN IL10RB TREML2 TNFRSF8 HCLS1 PSMB8-AS1
IRF7 PSMB8 BIN2 WDFY4 ZNF267 C16orf54 ISG20 RIN3 ARHGAP9 NFE2 MXD3 SIGLEC9 LST1 B9D2 SELPLG ARHGAP15 QTGAL FUT7 VASP MAP4K1 TYROBP FCER1G SP140 APOBEC3F CFP
GPR141 DENND1C SKAP1 CYTH4 CLEC4A RASGRP4 FGR OSCAR TLR10 TNFRSF9 P2RY10 CD27 IKZF1 ZNF101 CD300LF TBC1D10C SIGLEC5 THEMIS2 TBXAS1 PLAC8 LRRC25 TRIM34 IGSF6 HELB IL12RB1
UNC13D CD58 IFI30 ARRB2 SH3KBP1 TMEM156 GRAP2 NCF2 LILRA2 CKLF HVCN1 LY96 LINC01410 ST20 LILRA6 SIGLEC7 PTAFR DHRS13 RUBCNL ZDHHC18 ITGB2 PPM1N CD33 ANKRD44 ALOX5
APOBEC3B TNFSF13B FGD3 DEF6 SEMA4A ADGRE2 TRIM25 HSH2D CD180 TACC3 RGL4 LILRB3 MCTP2 STXBP2 ZNF490 CST7 CYTIP PTPN7 LSM6 PELATON KLHDC7B ARHGAP45 FPR1 CARD9 STAP1
PEAK3 PGS1 SIGLEC14 LITAF STX11 LINC01547 CXCR3 TPK1 MILR1 CARD16 RNF113A JAML FFAR2 HCST DLEU2 LILRA1 TAP1 SLC12A9 TNF C1orf162 FCGR1A PARVG CWF19L1 STK17B APOBR
CD300C EVI2B H3-3A FCGR1BP PYCARD CYB5R4 GAPT BID VIM-AS1 POLR1H SLAMF7 ADGRE1 NLRP12 PPM1M ARPC3 CSF2RA MYO1F NIN NAPSB PPCDC STK10 DCP2 ITGAM CCR1 C3orf86P
